# N-Benzyl4-(4-fluorobenzamido)piperidine

Organism: Homo sapiens
Source: Probes & Drugs

Targets (4):
- MCHR1 (melanin concentrating hormone receptor 1): cellular pActivity 4.37
- SIGMAR1 (sigma receptor chaperone 1): biochemical pActivity 8.22
- SLC6A12 (solute carrier family 6 member 12): cellular pActivity 4.0
- TMEM97 (transmembrane protein 97): biochemical pActivity 6.72
